Transcription factor: HOXB7 (homeobox B7)
Species: Homo sapiens
Database: ChEA3, ReMap ChIP-seq library
Content: genes near the strongest ChIP-seq peaks of the factor, merged over experiments

Putative targets (305):
MT-TP, MT-TE, MT-ND6, MT-TS1, MT-TY, MT-TC, MT-TN, MT-TA, MT-TQ, MT-TF, MT-RNR1, MT-TV, MT-RNR2, MT-TL1, MT-ND1, MT-TI, MT-TM, MT-ND2, MT-TW, MT-CO1, MT-TD, MT-CO2, MT-TK, MT-ATP8, MT-ATP6,
MT-CO3, MT-TG, MT-ND3, MT-TR, MT-ND4L, MT-ND4, MT-TH, MT-TS2, MT-TL2, MT-ND5, MT-CYB, MT-TT, PRR13, EXT1, DEPP1, SARS2, SCGB1D2, PEF1, MYL11, ZNF837, MRPS12, NRL, EIF2A, ING3, DCAF11,
CHD1-DT, PPP5C, ITGB1BP1, CPSF3, PLD1, ASF1B, MIR4756, PHF14, CHD1, OTX1, LINC00677, PLA2G2C, TBC1D10B, SNORA11B, UBXN10, TNFAIP2, SHANK2, MIR3174, MIR181A1HG, APMAP, LINC01526, MIR6510, VEZF1, BCAS1, IRX4,
KRT15, CACNG1, RNU12-2P, RN7SL499P, DGKD, FBXO31, RHOF, ZNF710, LINC01089, EEF2K, BAALC, MAP1LC3B, SETD1B, FXYD2, RPS5, GPR84, BOD1L2, BAALC-AS2, MIR4754, FOXJ2, RNU6-1045P, ZNF48, SH2D3C, LINC02579, ERVK9-11,
ABHD11, MIR4429, C10orf105, EPS15L1, KRT19, TRIT1, MYCL, RN7SL563P, PCBP2, KMT2E-AS1, KMT2E, PPP2R5C, BICDL3P, LINC01004, OC90, TANK, LBH, NAV2-AS2, SUSD3, MIR152, RN7SL265P, KRT13, CDK9, MIR3960, COPZ2,
LINC02421, RN7SL744P, RNF225, NKILA, RNA5SP84, LINC01181, RBM10, SLC6A17, CD2BP2, LINC02860, RNU6-742P, DSCAML1, NDUFB11, RNU6-1324P, PMEPA1, FITM1, RNA5SP205, RNU6ATAC20P, SGSM3, MMS19, UBTD1, AMHR2, RNA5SP473, MIR3151, ZNF497,
CCER2, H3-5, LINC02560, TMEM72-AS1, FAM168A, RNA5SP344, RASSF4, PRKACA, KCNE3, RN7SL734P, ZNF584, PCK2, RNU6-100P, RNU6-1257P, BNC1, PSME1, SRSF1, ZNF22, CEACAM3, RBM5-AS1, ZNF22-AS1, EXOC3L4, MIR148B, MIR4639, PCBP2-OT1,
FPGS, CLDN3, CARD19, CEACAM6, P2RY2, NFE2L1, SEPTIN1, CITED2, LINC02871, SNORD12, EMC9, SNORD12B, STX1A, KRT36, HCRTR1, LINC01826, A1BG, LINC02116, SCGB2A2, RNA5SP150, SNORD12C, RNU2-13P, RN7SKP17, ZNFX1, MIR7703,
ZFAS1, GNG4, RNA5SP85, LINC02565, RNU6-1069P, SH3BGRL2, RNU6-790P, RNA5SP240, CUEDC1, SNORA10B, SIRT2, NFKBIB, RNA5SP136, TMEM212, ATP8B1, RNF31, ZNF385A, SEMA3F, GRB7, CALR3, C19orf44, PSME2, COXFA4, SEMA3F-AS1, ZNF395,
SCGB2A1, A1BG-AS1, SHISAL1, RBM5, LINC00974, MYLIP, ZDHHC16, EXOSC1, MIR4284, MAL2, TOR2A, ZNF771, PBX1, SDR42E2, RNU7-30P, KCNIP3, CPED1, CREB3L2, MIR4472-2, RN7SL703P, FRMPD3, AKR1D1, LBHD2, KRT35, MIEN1,
C3AR1, RNU6-402P, EIF2S1, CCDC85C, LINC01629, ATP6V1D, RNU6-1114P, RNU6-924P, ASPH, RN7SKP97, RNU6-950P, MIR4470, ADSL, RNU6-1189P, LINC02320, LINC01893, FOXD2, LINC00239, SAG, FXYD6-FXYD2, FOXD2-AS1, MIR4728, KCNC4-DT, MIR606, RNA5SP383,
CPNE6, FXYD6, VSIR, AMN1, LINC01605, TMEM14EP, FBXO17, KCNC4, LIPT2, POLD3, CST7, MAL2-AS1, IRF9, MIR6806, SAMD1, PTRH1, RNU6-178P, TPM1, MID1, RNU6-171P, PLA2G2F, RNA5SP194, SNORA80C, MIR548AL, RN7SL356P,
PTRH2, VMP1, PGM2L1, ARHGAP26-IT1, TEX44
